ZNF501 (zinc finger protein 501)
Homo sapiens, GTRD 20.06

Method: at least one ChIP-seq meta-cluster of the factor in the promoter, -1000 to +100 bp from the transcription start site

Bound genes (15):
ZDHHC17, NSMAF, GSTCD, REPIN1, AC008572.1, EXOSC3, ZNF280D, WDR36, IMPA2, INTS12, ZNF775, ENSG00000254929, CMC1, SLC15A4, TCF12
